# negative regulation of cardiac chamber formation

Organism: Bos taurus
Source: Gene Ontology annotations
Aspect: biological process
Evidence codes: IEA electronic annotation

Any process that stops, prevents or reduces the frequency, rate or extent of cardiac chamber formation.

Genes annotated directly (1):
- TBX2 (T-box transcription factor 2): involved in, IEA

Identifier: GO:1901211
Synonyms: down regulation of cardiac chamber formation; down regulation of heart chamber formation; down-regulation of cardiac chamber formation; down-regulation of heart chamber formation; downregulation of cardiac chamber formation; downregulation of heart chamber formation
Parent terms: is a negative regulation of developmental process; is a regulation of cardiac chamber formation
Regulates: negatively regulates cardiac chamber formation
